ACACA
Homo sapiens, miEAA, NPInter mature

microRNAs (21):
- hsa-miR-134-5p
- hsa-miR-142-3p
- hsa-miR-18a-3p
- hsa-miR-18b-5p
- hsa-miR-1914-3p
- hsa-miR-193b-3p
- hsa-miR-1976
- hsa-miR-200a-3p
- hsa-miR-200b-3p
- hsa-miR-200c-3p
- hsa-miR-3118
- hsa-miR-324-3p
- hsa-miR-339-5p
- hsa-miR-429
- hsa-miR-4329
- hsa-miR-4735-5p
- hsa-miR-493-5p
- hsa-miR-515-3p
- hsa-miR-541-3p
- hsa-miR-654-3p
- hsa-miR-762
